Organism: Homo sapiens
Source: CellMarker 2.0
Tissue: Undefined
Condition: B-cell malignancies

Marker genes (2):
- CCR7 (C-C motif chemokine receptor 7): experiment (PMID 34581788)
- CD3: experiment (PMID 34581788)

Cell type: Central memory T cell, Undefined, B-cell malignancies
Cell Ontology: CL:0000813
Papers: Epigenetic Profiling and Response to CD19 Chimeric Antigen Receptor T-Cell Therapy in B-Cell Malignancies. Journal of the National Cancer Institute 2021 (PMID 34581788)
